Organism: Gallus gallus
Source: Gene Ontology annotations
Aspect: molecular function
Evidence codes: IEA electronic annotation; ISS sequence or structural similarity

Genes annotated directly (1):
- GPHN (gephyrin): enables, IEA; ISS

GO term: molybdopterin adenylyltransferase activity
Catalysis of the reaction ATP + molybdopterin = diphosphate + adenylyl-molybdopterin.
Identifier: GO:0061598
Parent terms: is a adenylyltransferase activity
